microRNA set: cardiolipin binding
Species: Homo sapiens
Database: miEAA, miRPathDB GO Molecular function mature

microRNAs (1):
- hsa-miR-3692-3p
